Gene list: 14722241-Table1b
Species: Homo sapiens
Database: Harmonizome dataset GeneSigDB Published Gene Signatures
Study: PMID:14722241
Link: http://genesigdb.org/genesigdb/signaturedetail.jsp?signatureId=14722241-Table1b
Set type: PubMedID
Association: gene-PubMedID associations by PubMedID of publication reporting gene signature
Measurement: association by data aggregation

Genes (45):
YBX2 HSPA1A TOB1 ACO1 PAK1 MLH1 TBXA2R ST13 PDCD2 DNAJB11 STXBP3 IL10RB CRY2 KCNV1 MARCKSL1 CTNNA1 KATNA1 GRM7 IL6 COX7B UBE2L6 DTL FER TFF1 HSPB1
BTRC CDC27 PUM3 RGL2 EIF4E PRPS2 TACC2 BRAP ENTPD5 SPTLC1 NPPA PIGF HABP4 LRRC49 SERPINB1 GSTP1 CSPP1 PBX2 CDK6 ATOX1
